# PMC10008927-Table 5.Xlsx-Up Sepsis Vs Con-Unnamed 26

Organism: Homo sapiens
Source: Enrichr library Rummagene signatures
Set type: gene sets mined from supplementary tables of open-access papers
Resource: https://rummagene.com/

Labelled up (133):
GPC6 MIB1 LIMK2 TLN2 CTIF TNRC6C GRIN2A RABEP1 PDE8B KASH5 RICTOR UGP2 SP2 GABBR2 RPS6KA2 MARCHF1 LRMDA LTBP1 GSDMC GALNT18 SCARA3 TCEANC2 NCOR1 CHD9 BOLA2
LZIC ETFA FIP1L1 COL4A4 CTNNA2 SPIRE1 RAB3D GRM7 HS6ST3 TLN1 WFIKKN2 USP34 IL19 MAP4K4 KCNH1 HVCN1 SSH2 ANGPT2 MGST1 FHIT NFASC STAP2 EIF2B5 CCDC198 VASP
THRB KANSL2 KALRN MYO9B ATF7IP DNAJC1 TRIM44 SEPTIN6 SCAF8 CCNY H2AZ2 DPF3 CLIP1 GALNT14 EIF4E3 EPHB1 PDE4D KCTD2 EPS8 FKBP5 MUC4 TLK1 KLHDC1 CAMTA1 LEKR1
FAM163A CELF2 EIF4G3 FANCD2 MPHOSPH9 CLNK POLE2 CLDN16 RASA2 GABRB3 DGKG ERC2 CDC14C PLA2G12B RGS7 PPIG ZNF496 FGD4 KIFAP3 ZNF512 TRAPPC9 FHOD3 AP1B1 CPQ BPIFB2
UBE3B CEP57 LSAMP ACTR3B LAMC1 L3HYPDH IL2RA BOLA2B SACM1L ABCC4 DENND4C PLCL2 GALNT1 ITPR2 MTREX THSD7B SMCHD1 DNMT1 RNGTT ABI1 SUSD1 TJP1 LIN52 DNM3 TESC
PHC3 ATP9A DHX29 ITGAE PEX14 FRAS1 DLG1 CDC14B

Study: PMC10008927
